Oligodendrocyte precursor cell, Embryo
Mus musculus, CellMarker 2.0

Cell Ontology: CL:0000740
Papers: A Single-Cell Transcriptomic Atlas of Human Neocortical Development during Mid-gestation. Neuron 2019 (PMID 31303374)
Tissue: Embryo
Condition: normal

Marker genes (5):
- Trio (triple functional domain (PTPRF interacting)): experiment (PMID 31303374)
- Olig2 (oligodendrocyte transcription factor 2): experiment (PMID 31303374)
- Setd5 (SET domain containing 5): experiment (PMID 31303374)
- Kat2b (K(lysine) acetyltransferase 2B): experiment (PMID 31303374)
- Tcf7l2 (transcription factor 7 like 2, T cell specific, HMG box): experiment (PMID 31303374)
